Relations of Homo sapiens RNASE13 in curated interaction databases, through Pathway Commons

RNASE13 interacts with APOD (IntAct/BioGRID) [PMID 28514442, 33961781]; CACNA2D2 (IntAct/BioGRID) [PMID 26186194, 28514442, 33961781]; CD109 (BioGRID) [PMID 26186194]; CLCC1 (BioGRID) [PMID 26186194]; CLU (BioGRID) [PMID 26186194]; COL14A1 (IntAct/BioGRID) [PMID 26186194, 28514442, 33961781]; CPE (IntAct/BioGRID) [PMID 26186194, 28514442]; L3HYPDH (BioGRID) [PMID 33961781]; LRP2 (BioGRID) [PMID 26186194]; MUCL1 (BioGRID) [PMID 26186194]; OXLD1 (BioGRID) [PMID 33961781]; POTEF (BioGRID) [PMID 33961781]; PPM1A (IntAct/BioGRID) [PMID 26186194, 28514442, 33961781]; SUSD1 (IntAct/BioGRID) [PMID 26186194, 28514442, 33961781]; TUBB8 (BioGRID) [PMID 33961781].